Organism: Homo sapiens
Source: Harmonizome dataset HMDB Metabolites of Enzymes
Set type: metabolite
Association: protein-metabolite associations by manual literature curation
Measurement: association by literature curation

Genes (34):
- APOA1 (apolipoprotein A1)
- APOA4 (apolipoprotein A4)
- APOA5 (apolipoprotein A5)
- APOB (apolipoprotein B)
- APOC3 (apolipoprotein C3)
- APOE (apolipoprotein E)
- CD36 (CD36 molecule (CD36 blood group))
- CEL (carboxyl ester lipase)
- CES1 (carboxylesterase 1)
- CETP (cholesteryl ester transfer protein)
- CPT1A (carnitine palmitoyltransferase 1A)
- CPT1B (carnitine palmitoyltransferase 1B)
- CPT2 (carnitine palmitoyltransferase 2)
- DGAT1 (diacylglycerol O-acyltransferase 1)
- DGAT2 (diacylglycerol O-acyltransferase 2)
- LIPA (lipase A, lysosomal acid type)
- LIPC (lipase C, hepatic type)
- LIPE (lipase E, hormone sensitive type)
- LIPF (lipase F, gastric type)
- LIPG (lipase G, endothelial type)
- LPL (lipoprotein lipase)
- MGLL (monoglyceride lipase)
- MOGAT1 (monoacylglycerol O-acyltransferase 1)
- MOGAT2 (monoacylglycerol O-acyltransferase 2)
- MOGAT3 (monoacylglycerol O-acyltransferase 3)
- MTTP (microsomal triglyceride transfer protein)
- P4HB (prolyl 4-hydroxylase subunit beta)
- PLB1 (phospholipase B1)
- PNLIP (pancreatic lipase)
- PNLIPRP1 (pancreatic lipase related protein 1)
- PNLIPRP2 (pancreatic lipase related protein 2 (gene/pseudogene))
- PNPLA3 (patatin like domain 3, 1-acylglycerol-3-phosphate O-acyltransferase)
- PNPLA4 (patatin like domain 4, phospholipase and triacylglycerol lipase)
- SLC27A1 (solute carrier family 27 member 1)

Gene list: TG(22:0/22:6(4Z,7Z,10Z,13Z,16Z,19Z)/20:2n6)
Link: http://www.hmdb.ca/metabolites/HMDB46968
